Compound: 2-(2-Benzofuranyl)-2-imidazoline
Species: Homo sapiens
Database: DSigDB
Evidence: PubChem bioassay activity

Targets (1):
- CYP1A2 (cytochrome P450 family 1 subfamily A member 2)
